Organism: Homo sapiens
Source: miEAA, miRPathDB KEGG mature

microRNAs (39):
hsa-miR-31-5p, hsa-miR-448, hsa-miR-5588-5p, hsa-miR-4799-3p, hsa-miR-6072, hsa-miR-101-3p, hsa-miR-6891-3p, hsa-miR-4260, hsa-miR-711, hsa-miR-200c-3p, hsa-miR-1202, hsa-miR-155-5p, hsa-miR-33b-5p, hsa-miR-200b-3p, hsa-miR-1-3p, hsa-miR-9-3p, hsa-miR-5572, hsa-miR-199a-5p, hsa-miR-885-5p, hsa-miR-6876-3p, hsa-miR-7-5p, hsa-miR-224-5p, hsa-miR-574-3p, hsa-miR-31-3p, hsa-miR-4720-5p,
hsa-miR-3972, hsa-miR-626, hsa-miR-221-3p, hsa-miR-543, hsa-miR-133b, hsa-miR-124-3p, hsa-miR-34b-5p, hsa-miR-29b-3p, hsa-miR-622, hsa-miR-450a-2-3p, hsa-miR-5006-5p, hsa-miR-214-3p, hsa-miR-34a-5p, hsa-miR-126-3p

microRNA set: Bacterial invasion of epithelial cells
